# RNA polymerase II CTD heptapeptide repeat S5 kinase activity

Organism: Candida dubliniensis CD36
Source: Gene Ontology annotations
Aspect: molecular function
Evidence codes: IEA electronic annotation

Catalysis of the reaction: ATP + RNA polymerase II large subunit CTD heptapeptide repeat (consensus YSPTSPS) = ADP + H+ + RNA polymerase II large subunit phosphoserine (position 5).

Genes annotated directly (1):
- CD36_06280 (TFIIH complex serine/threonine-protein kinase subunit): enables, IEA

Identifier: GO:0140836
Synonyms: RNA polymerase II C-terminal domain S5 kinase activity
Parent terms: is a RNA polymerase II CTD heptapeptide repeat kinase activity
